Organism: Homo sapiens
Source: RegNetwork

Targets (2):
VHL UBE3A

Regulator: JADE1 (jade family PHD finger 1)
